# ABalpppa

Organism: Caenorhabditis elegans
Source: WormBase anatomy annotations

embryonic cell

Genes expressed here (5):
- egl-18 (Putative transcription factor egl-18): WBPaper00004833
- elt-6 (Transcription factor elt-6): WBPaper00040986; WBPaper00004833
- hcp-3 (Histone H3-like centromeric protein hcp-3): uncertain, WBPaper00005281
- hlh-2 (Helix-loop-helix protein hlh-2): WBPaper00002826
- pes-1 (Forkhead box protein pes-1): WBPaper00040986; WBPaper00001926

Genes expressed here: WBPaper00040986 (35):
- aptf-4 (Transcription factor aptf-4)
- attf-2 (AT hook Transcription Factor family)
- B0310.2 (C2H2-type domain-containing protein;Putative zinc finger protein B0310.2)
- ceh-21 (Homeobox protein ceh-21)
- ceh-32 (Homeobox protein ceh-32)
- ceh-43 (Homeobox domain-containing protein;Homeobox protein ceh-43)
- dhhc-10 (Palmitoyltransferase)
- dpl-1 (Transcription factor dpl-1)
- egl-27 (Egg-laying defective protein 27;GATA-type domain-containing protein)
- eor-1 (C2H2-type domain-containing protein;Zinc finger protein)
- F16B12.6 (DUF7747 domain-containing protein)
- fkh-4 (Forkhead box protein fkh-4)
- glp-1 (glp-1/Notch intracellular domain)
- hlh-3 (Helix-loop-helix protein 3)
- hmg-1.2 (High mobility group protein 1.2)
- hnd-1 (Hand transcription factor 1)
- isw-1 (Chromatin-remodeling complex ATPase chain isw-1)
- lin-13 (Zinc finger protein lin-13)
- lsy-27 (Zinc finger protein lsy-27)
- madf-10 (MADF domain-containing protein)
- mep-1 (MOG interacting and ectopic P-granules protein 1)
- mml-1 (BHLH domain-containing protein;Protein WBSCR14 homolog)
- myrf-2 (Myelin regulatory factor homolog 2, N-terminal)
- nfyb-1 (Nuclear transcription factor Y subunit nfyb-1)
- pgp-3 (Multidrug resistance protein pgp-3)
- sdc-2 (Sex determination and dosage compensation protein sdc-2)
- sdz-28 (BTB domain-containing protein)
- sea-1 (T-box transcription factor 18)
- skr-8 (Skp1-related protein)
- sma-9 (Transcription factor sma-9)
- swsn-7 (ARID domain-containing protein;SWI/SNF chromatin remodeling complex subunit swsn-7)
- T22C8.3 (C2H2-type domain-containing protein)
- tbx-11 (Putative T-box protein 11)
- tlp-1 (Zinc finger protein tlp-1)
- ZK185.1 (C2H2-type domain-containing protein;Coiled-coil domain-containing protein 52)

Identifier: WBbt:0006649
Parent terms: is a embryonic cell
